# IRES-dependent viral translational initiation

Organism: Canis lupus familiaris
Source: Gene Ontology annotations
Aspect: biological process
Evidence codes: IEA electronic annotation

Process by which viral mRNA translation is initiated, where a domain in the 5' untranslated region (UTR) of the viral mRNA called an internal ribosome entry site (IRES) binds the host 43S preinitiation complex, circumventing regular cap-dependent translation initiation.

Genes annotated directly: involved in, IEA (7):
- EIF3F (eukaryotic translation initiation factor 3 subunit F)
- SSB (small RNA binding exonuclease protection factor La)
- PTBP1 (polypyrimidine tract binding protein 1)
- DENR (density regulated re-initiation and release factor)
- EIF3A (eukaryotic translation initiation factor 3 subunit A)
- CSDE1 (cold shock domain containing E1)
- EIF3B (eukaryotic translation initiation factor 3 subunit B)

Identifier: GO:0075522
Parent terms: is a viral process; part of viral translation
